Organism: Homo sapiens
Source: GenCC gene-disease validity submissions

Genes (1):
- C19orf12 (chromosome 19 open reading frame 12): limited (autosomal recessive, Ambry Genetics); limited (autosomal recessive, Genomics England PanelApp); limited (autosomal recessive, Labcorp Genetics (formerly Invitae)) PMID:20039086 PMID:23857908; supportive (autosomal recessive, Orphanet) PMID:23857908

Disease: hereditary spastic paraplegia 43
Identifier: MONDO:0014024
